Organism: Mus musculus
Source: Gene Ontology annotations
Aspect: biological process
Further genes annotated only to more specific terms: 3233
Evidence codes: IDA direct assay; IMP mutant phenotype; ISS sequence or structural similarity

Genes annotated directly (3):
- Dtnbp1 (dystrobrevin binding protein 1): involved in, IDA PMID:12923531
- Gorasp2 (golgi reassembly stacking protein 2): involved in, ISS
- Tor1a (torsin family 1, member A (torsin A)): involved in, IMP PMID:18827015

GO term: organelle organization
A process that is carried out at the cellular level which results in the assembly, arrangement of constituent parts, or disassembly of an organelle within a cell. An organelle is an organized structure of distinctive morphology and function. Includes the nucleus, mitochondria, plastids, vacuoles, vesicles, ribosomes and the cytoskeleton. Excludes the plasma membrane.
Identifier: GO:0006996
Synonyms: organelle organisation; single organism organelle organization
Parent terms: is a cellular component organization
Child terms with annotated genes: nucleus organization (187); mitochondrion organization (390); cytoskeleton organization (1304); endoplasmic reticulum organization (92); Golgi organization (124); peroxisome organization (36); vacuole organization (222); vesicle organization (376); P granule organization (6); lipid droplet organization (45); cilium organization (432); organelle fusion (158); organelle fission (377); organelle inheritance (12); chromosome organization (446); organelle assembly (992); phagosome maturation (29); endoplasmic reticulum-Golgi intermediate compartment organization (2); postsynaptic specialization organization (55); organelle disassembly (86)
